Organism: Rattus norvegicus
Source: Alliance of Genome Resources disease annotations
Evidence codes: IEA electronic annotation

Associated genes (1):
- Comt (catechol-O-methyltransferase): implicated via orthology, IEA based on COMT (Hsa)

Disease: intermittent explosive disorder
An impulse control disorder that involves the episodic inability to control violent impulses with a disproportionate degree of aggressiveness.
Identifier: DOID:12401
Synonyms: explosive personality disorder
Parent terms: is a impulse control disorder
